GO term: positive regulation of intraciliary retrograde transport
Species: Canis lupus familiaris
Database: Gene Ontology annotations
Description: Any process that activates or increases the frequency, rate or extent of intraciliary retrograde transport.
Identifier: GO:1905801
Synonyms: positive regulation of intraflagellar retrograde transport; up regulation of intraciliary retrograde transport; up regulation of intraflagellar retrograde transport; up-regulation of intraciliary retrograde transport; up-regulation of intraflagellar retrograde transport; upregulation of intraciliary retrograde transport
Parent terms: is a positive regulation of intracellular transport; is a regulation of intraciliary retrograde transport
Regulates: positively regulates intraciliary retrograde transport
Aspect: biological process
Evidence codes: IEA electronic annotation

Genes annotated directly (1):
- GRK2 (G protein-coupled receptor kinase 2): involved in, IEA
